# Tubulinopathy-associated dysgyria

Organism: Homo sapiens
Source: Orphanet rare diseases and associated genes

A rare genetic central nervous system malformation characterized by dysplasia of the superior cerebellum (especially the vermis), brainstem asymmetry, dysplasia of the basal ganglia, and cortical irregularities with asymmetric abnormalities in gyral size and orientation, as well as varying sulcal depth, but without lissencephaly, pachygyria, or polymicrogyria. Clinically, patients present global developmental delay with motor development usually being more affected that speech. Variable features are abnormal eye movements including oculomotor apraxia, strabismus, seizures, and behavioral problems.

Associated genes (3):
- TUBA1A (tubulin alpha 1a): disease-causing germline mutation(s), PMID:26130693
- TUBB3 (tubulin beta 3 class III): disease-causing germline mutation(s), PMID:26130693
- TUBB2B (tubulin beta 2B class IIb): disease-causing germline mutation(s), PMID:26130693

Identifier: ORPHA:467166
Parent terms: is a Syndrome with a cerebellar malformation as a major feature; is a Syndrome with corpus callosum agenesis/dysgenesis as a major feature; is a Genetic syndrome with corpus callosum agenesis/dysgenesis as a major feature; is a Genetic syndrome with a cerebellar malformation as a major feature
